Organism: Homo sapiens
Source: Enrichr library Rare Diseases AutoRIF ARCHS4 Predictions
Set type: genes associated with a disease
Resource: https://amp.pharm.mssm.edu/geneshot/

Genes (200):
ABTB1, ADA2, ADAM8, ADAP2, ADCY7, ADGRE2, AIF1, AKNA, ALOX5, AOAH, AP5B1, APBB1IP, APOBR, ARAP1, ARHGAP27, ARHGAP30, ARHGAP4, ARHGAP45, ARHGAP9, ARRB2, ATG16L2, BCL3, C19orf38, C1QA, C1QC,
C3AR1, C5AR1, CCDC88B, CCR1, CD163, CD300LB, CD68, CEBPB, CFP, CLEC4E, CLEC7A, CORO7, CSF1R, CSF2RB, CTSS, CTSZ, CXCL16, CYBA, CYBB, CYTH1, CYTH4, DOCK2, DOK3, DPEP2, EFHD2,
EMILIN2, EVI2B, FCER1G, FCGR2B, FCGR2C, FCGRT, FCN1, FERMT3, FGD2, FGR, FMNL1, GAA, GAK, GMIP, GNAI2, GPSM3, GRK2, GRN, HCK, HCLS1, HK3, HLA-B, HLA-DRB1, HLA-E, HRH2,
IFI30, IFNGR2, IGSF6, IL10RA, IL10RB, IL17RA, IL6R, IRF5, ITGAM, ITGAX, KCNQ1, LAIR1, LAPTM5, LGALS9, LILRA1, LILRA2, LILRA6, LILRB1, LILRB2, LILRB3, LILRB4, LILRB5, LITAF, LRCH4, LRRC25,
LSP1, LST1, LYN, MAFB, MAN2B1, MAPK13, MGAT1, MMP9, MPEG1, MYO1F, MYO9B, NADK, NAGK, NBEAL2, NCF1, NCF1B, NCF1C, NCF2, NCF4, NCKAP1L, NFAM1, NINJ1, NOD2, NPL, OGFR,
OSCAR, PARP10, PARVG, PIK3R5, PILRA, PLBD1, PLCB2, PLEKHM1, PLEKHO2, PPM1M, PRKCD, PSAP, PSTPIP1, PTAFR, PTPN6, PTPRE, RASGRP4, RELT, RHOG, RIN3, RNASET2, RNF130, RPS6KA1, RXRA, SAMHD1,
SBNO2, SELPLG, SH3BP1, SH3TC1, SIGLEC1, SIGLEC14, SIGLEC5, SIGLEC9, SIPA1, SIRPA, SIRPB1, SIRPB2, SLC11A1, SLC12A9, SLC15A3, SLC43A2, SLC46A2, SLC8B1, SMAP2, SPI1, STAB1, STAT6, STXBP2, SUSD6, SYK,
TBXAS1, TCIRG1, TEP1, TFEB, THEMIS2, TLR2, TLR8, TMEM127, TNFAIP2, TNFRSF14, TNFRSF1B, TNFSF13, TOM1, TPP1, TRPM2, TYK2, TYMP, TYROBP, UNC13D, UNC93B1, VASP, VAV1, VSIG4, VSIR, WAS

Gene set: Chromosome 3 trisomy 3q
